Relations of Homo sapiens ANKRD18CP in curated interaction databases, through Pathway Commons

ANKRD18CP interacts with VIRMA (BioGRID) [PMID 29507755].